Organism: Caenorhabditis elegans
Source: WormBase phenotype annotations

Genes whose perturbation gives this phenotype (8):
- drp-1 (Dynamin-1-like protein drp-1): (RNAi) WBPaper00036704
- sax-7 (Fibronectin type-III domain-containing protein;Neuroglian): (allele) WBPaper00035166
- fzo-1 (Transmembrane GTPase fzo-1): (RNAi) WBPaper00036704
- dig-1 (Mesocentin): (allele) WBPaper00035166
- zig-4 (Zwei Ig domain protein zig-4): (allele) WBPaper00035166
- egl-15 (Myoblast growth factor receptor egl-15;receptor protein-tyrosine kinase): (allele) WBPaper00035166
- coq-1 (All trans-polyprenyl-diphosphate synthase PDSS1): (RNAi) WBPaper00036704
- zig-3 (Zwei Ig domain protein zig-3): (allele) WBPaper00035166

Phenotype: ventral nerve cord maintenance variant
Any variation in the mechanisms used to ensure that axons in the ventral nerve cord maintain their correct positioning after termination of axonal outgrowth and target recognition compared to control.
Identifier: WBPhenotype:0001503
Parent terms: is a ventral nerve cord development variant
